HCC2935 LUNG
Homo sapiens, Enrichr library Cancer Cell Line Encyclopedia

Set type: genes highly expressed in a cancer cell line relative to other lines
Resource: https://portals.broadinstitute.org/ccle/home

Genes (119):
ABCA12, ACSS2, ADGRF1, ADGRF5, AGFG2, ANKFN1, APOL6, ARF6, BCL2L15, BEAN1, BMF, BRINP1, C15orf62, CAPN8, CAPNS2, CBLN3, CCDC160, CFDP1, CLIC6, CNNM1, COL21A1, CPA6, CRISP3, CROT, CST1,
CST4, CXCL17, CYP1A1, CYSRT1, DHRS9, DMRTA2, DNAH2, EML4, EP300, ETV3, FBP1, FMO5, FUT3, FUT6, FUT8, GLCE, GRHL1, IGFL2, IL19, IL36RN, IVL, JOSD1, KLF8, KLRF1, KRT78,
LGR6, LLGL1, LOC100131096, LOC100506003, LOC100507429, LOC100652952, LOC152225, LOC255167, LOC284578, LOC338651, LRG1, LRRC4, LRRTM1, MAGI3, MAL, MAP3K9, METTL27, MFSD6L, MGAM, MRM2, MSMB, MTMR3, MYO3B, N4BP1, NAALADL2,
NAPSA, NCCRP1, NDRG2, NECTIN4, NKX2-1, NKX2-1-AS1, PADI1, PDZD2, PIP, PLEKHG4B, POMC, PPARD, PPBP, PRKY, PRODH, RHBDL1, RNASE1, RNF144B, RNF208, RNF39, RNF43, SFTA2, SFTA3, SIDT1, SLC15A2,
SLC26A9, SLC39A2, SLC44A4, SLC60A1, SLC6A14, SNTN, SP5, SPINK1, SPRR3, STK38, TCN1, TMPRSS11E, TMPRSS13, TNFSF15, TTC9, UGP2, UNC5CL, XKRX, ZPLD1
